microRNA set: steroid 21-monooxygenase activity (GO:0004509)
Species: Homo sapiens
Database: miEAA, GO Annotations indirect mature

microRNAs (1):
hsa-miR-335-5p
